tendinitis
Rattus norvegicus, Rat Genome Database disease ontology annotations

Clinical syndrome describing overuse tendon injuries characterized by a combination of PAIN, diffuse or localized swelling, and impaired performance.

Identifier: DOID:971
Synonyms: tendinitides; Tendinopathies; Tendinopathy; Tendinoses; Tendinosis; Tendonitides
Parent terms: is a muscular disease; is a myositis; is a Tendon Injuries
Child terms with annotated genes: tenosynovial giant cell tumor (1)
Evidence codes: IEP expression pattern; ISO sequence orthology

Genes annotated directly (6):
- Postn (periostin): IEP PMID:19743505
- Mmp1 (matrix metallopeptidase 1): IEP PMID:22926534
- Fmod (fibromodulin): IEP PMID:19955224
- Lrp5 (LDL receptor related protein 5): IEP PMID:23776285
- Mfn2 (mitofusin 2): ISO from ClinVar PMID:25741868
- Ccn2 (cellular communication network factor 2): IEP PMID:19743505

Further genes annotated to more specific terms (1):
Hnf1b
